# Paraplegia

Organism: Homo sapiens
Source: Enrichr library Jensen DISEASES
Set type: genes associated with a disease
Resource: http://diseases.jensenlab.org/

Genes (73):
ZFYVE27 ZMYM2 SPAST DCTN1 SPG7 BSCL2 L1CAM ALDH5A1 AFG3L2 TSLIG3B ALS2 SPG11 YME1L1 CYP2U1 REEP1 AP5Z1 SNX15 SPART CYP7B1 KIF1A WASHC5 ATXN3 BAD ITCH ASRGL1
NIPAL3 PNPLA7 KIF1C REEP2 MFN2 NIPA1 KLC4 PNPLA6 SPATA19 B4GALNT1 FA2H SLC16A2 AP5B1 TECPR2 KIF5C DYNC1H1 HSPD1 ZFYVE26 TMTC1 SLC12A6 DDHD1 RPL34 AP4S1 AP4B1 GBA2
ATL1 WASHC3 SLC33A1 MYO1H MTRFR ATL3 KANTR KIF5A WASH6P IST1 MBP SPG21 AP4E1 MAIP1 LDB1 RTN2 PLP1 SACS BICD2 WWP1 DDHD2 GJC2 ERLIN2
